actin binding
Homo sapiens, Gene Ontology annotations

Binding to monomeric or multimeric forms of actin, including actin filaments.

Identifier: GO:0003779
Parent terms: is a cytoskeletal protein binding
Child terms with annotated genes: actin monomer binding (29); actin filament binding (198)
Aspect: molecular function
Evidence codes: IBA biological aspect of ancestor; IDA direct assay; IEA electronic annotation; IMP mutant phenotype; IPI physical interaction; ISS sequence or structural similarity; NAS non-traceable author statement; TAS traceable author statement

Genes annotated directly (117):
- TNNI3 (troponin I3, cardiac type): enables, IDA PMID:10806205
- GCSAM (germinal center associated signaling and motility): enables, IPI with ACTB PMID:17823310
- PIP (prolactin induced protein): enables, NAS PMID:2013294
- PACRG (parkin coregulated): enables, IDA PMID:14532270
- CCR5 (C-C motif chemokine receptor 5): enables, IDA PMID:12421915
- LSP1 (lymphocyte specific protein 1): enables, TAS PMID:8274738; IEA
- NCALD (neurocalcin delta): enables, IDA PMID:11964161; IBA; IEA
- ALDOA (aldolase, fructose-bisphosphate A): enables, TAS PMID:1008835
- ARPC1A (actin related protein 2/3 complex subunit 1A): enables, TAS PMID:8978670
- TPM2 (tropomyosin 2): enables, IDA PMID:17194691
- LRRK2 (leucine rich repeat kinase 2): enables, IPI with UniProtKB:P62737 (occurs in brain) PMID:21307259
- SMTN (smoothelin): enables, TAS PMID:8707825
- CNN2 (calponin 2): enables, TAS PMID:8889829; IEA
- SSH1 (slingshot protein phosphatase 1): enables, IDA PMID:11832213; IEA; IBA
- SPTBN2 (spectrin beta, non-erythrocytic 2): enables, TAS PMID:9826670; IEA
- KLHL2 (kelch like family member 2): enables, IDA PMID:10397770
- CORO7 (coronin 7): enables, IDA PMID:24768539
- SPTAN1 (spectrin alpha, non-erythrocytic 1): enables, TAS PMID:2307671
- HDGF (heparin binding growth factor): enables, IDA PMID:26845719
- RDX (radixin): enables, IDA PMID:17825285; IEA; IBA
- MEFV (MEFV innate immunity regulator, pyrin): enables, IDA PMID:11468188
- PFN1 (profilin 1): enables, IPI with UniProtKB:P68135 PMID:17914456; IPI with UniProtKB:P68135 PMID:7758455; IEA; IBA
- SPEF1 (sperm flagellar and cilia associated 1): enables, IDA PMID:31473225
- WIPF1 (WAS/WASL interacting protein family member 1): enables, TAS PMID:9405671; IEA
- CCDC88A (coiled-coil and HOOK domain protein 88A): enables, IDA PMID:16139227
- SYNE1 (spectrin repeat containing nuclear envelope protein 1): enables, IDA PMID:12408964; IEA
- MYO1F (myosin IF): enables, NAS PMID:9119401
- LCP1 (lymphocyte cytosolic protein 1): enables, NAS PMID:2252891
- EZR (ezrin): enables, IDA PMID:17825285; IEA; IBA
- EPS8L1 (EPS8 signaling adaptor L1): enables, IDA PMID:14565974; IBA
- FLNB (filamin B): enables, NAS PMID:8327473
- MAPT (microtubule associated protein tau): enables, TAS (negatively regulates mitochondrial fission) PMID:22920254; TAS PMID:27306859; TAS PMID:28386764
- ANG (angiogenin): enables, IDA PMID:11782452; IDA PMID:7679494
- HPCA (hippocalcin): enables, IDA PMID:11964161
- TMOD1 (tropomodulin 1): enables, IDA PMID:26370058; IBA
- CAPZA1 (capping actin protein of muscle Z-line subunit alpha 1): enables, TAS PMID:7665558
- GC (GC vitamin D binding protein): enables, IPI with UniProtKB:P62740 PMID:12119014
- MACF1 (microtubule actin crosslinking factor 1): enables, IDA PMID:10559237; IEA
- CXCR4 (C-X-C motif chemokine receptor 4): enables, IDA PMID:12421915
- CAPZB (capping actin protein of muscle Z-line subunit beta): enables, IDA PMID:28493397; TAS PMID:7665558; IEA
- CDK5R2 (cyclin dependent kinase 5 regulatory subunit 2): enables, ISS (occurs in brain); IEA
- TNNC2 (troponin C2, fast skeletal type): contributes to, IDA PMID:17194691
- MYH9 (myosin heavy chain 9): enables, IDA PMID:15065866
- ADD2 (adducin 2): enables, TAS PMID:1840603; IMP PMID:25425738
- MRTFA (myocardin related transcription factor A): enables, IDA PMID:24440334
- FERMT2 (FERM domain containing kindlin 2): enables, IMP (occurs in mesenchymal stem cell) PMID:29496737
- ALKBH4 (alkB homolog 4, lysine demethylase): enables, IDA PMID:23673617
- MYH10 (myosin heavy chain 10): enables, NAS PMID:7782316
- GAS2L3 (growth arrest specific 2 like 3): enables, IDA PMID:21561867
- BCL7B (BAF chromatin remodeling complex subunit BCL7B): enables, NAS PMID:8605326
- ACE (angiotensin I converting enzyme): enables, IDA PMID:16186248
- SSH2 (slingshot protein phosphatase 2): enables, IDA PMID:11832213; IEA; IBA
- CORO1A (coronin 1A): enables, IPI with ACTB PMID:23100250
- EMD (emerin): enables, IDA PMID:15328537; IBA
- LMOD2 (leiomodin 2): enables, IDA PMID:18403713; IDA PMID:20685966; IDA PMID:26370058; IEA; 1 more
- SORBS1 (sorbin and SH3 domain containing 1): enables, TAS PMID:10085297
- NRAP (nebulin related anchoring protein): enables, NAS PMID:9339382; IEA; ISS
- MICAL2 (microtubule associated monooxygenase, calponin and LIM domain containing 2): enables, IDA PMID:24440334; ISS; IBA; IEA
- SNCA (synuclein alpha): enables, IPI with ACTB PMID:18331289
- DMTN (dematin actin binding protein): enables, IDA PMID:19241372; IDA PMID:22927433; IDA PMID:23355471; IEA
- PDLIM5 (PDZ and LIM domain 5): enables, ISS; IBA
- PARVG (parvin gamma): enables, TAS PMID:11171322; IEA; IBA
- PLEKHG3 (pleckstrin homology and RhoGEF domain containing G3): enables, IDA PMID:27555588
- P4HB (prolyl 4-hydroxylase subunit beta): enables, IPI with ACTB (occurs in bone marrow cell) PMID:24415753
- SPTB (spectrin beta, erythrocytic): enables, TAS PMID:2195026; IEA
- MICAL3 (microtubule associated monooxygenase, calponin and LIM domain containing 3): enables, IDA PMID:24440334; ISS; IBA; IEA
- TLNRD1 (talin rod domain containing 1): enables, IEA; ISS; IBA
- MYO9B (myosin IXB): enables, IDA PMID:16338935; IDA PMID:16616011; IDA PMID:9490638
- MICAL1 (microtubule associated monooxygenase, calponin and LIM domain containing 1): enables, IDA PMID:21864500; IEA
- SPTBN5 (spectrin beta, non-erythrocytic 5): enables, NAS PMID:10764729
- DMD (dystrophin): enables, TAS PMID:12376554; IDA (occurs in platelet) PMID:16803572; IEA
- ADD1 (adducin 1): enables, TAS PMID:1840603
- VASH1 (vasohibin 1): enables, IDA PMID:29146869; IEA
- TPM1 (tropomyosin 1): enables, TAS PMID:12686598
- PTK2 (protein tyrosine kinase 2): enables, IDA (occurs in platelet) PMID:16803572
- UTRN (utrophin): enables, IDA (occurs in platelet) PMID:16803572; IEA
- VCL (vinculin): enables, IDA (occurs in platelet) PMID:16803572
- ITGB1 (integrin subunit beta 1): enables, IDA (occurs in platelet) PMID:16803572
- NOD2 (nucleotide binding oligomerization domain containing 2): enables, IDA PMID:24790089
- EPS8L2 (EPS8 signaling adaptor L2): enables, IDA PMID:14565974; IBA
- KIF18A (kinesin family member 18A): enables, IPI with ACTB PMID:18680169
- SLC6A2 (solute carrier family 6 member 2): enables, IPI with ACTB PMID:18331289
- TLN2 (talin 2): enables, NAS PMID:10320934; IEA
- DBN1 (drebrin 1): enables, NAS PMID:12761245; TAS PMID:8216329; IEA
- DAG1 (dystroglycan 1): enables, IDA PMID:18341635
- KLHL27 (kelch like family member 27): enables, TAS PMID:10072760; IEA
- CEACAM1 (CEA cell adhesion molecule 1): enables, IPI with ACTB PMID:17192268
- DYRK1A (dual specificity tyrosine phosphorylation regulated kinase 1A): enables, IPI with ACTB PMID:24327345
- GBP1 (guanylate binding protein 1): enables, IDA PMID:24337748
- ABLIM1 (actin binding LIM protein 1): enables, TAS PMID:9245787; IEA
- SPTBN1 (spectrin beta, non-erythrocytic 1): enables, TAS PMID:1527002; IEA
- TWF1 (twinfilin actin binding protein 1): enables, IDA PMID:28493397; IEA
- IQGAP2 (IQ motif containing GTPase activating protein 2): enables, TAS PMID:8756646
- HNRNPU (heterogeneous nuclear ribonucleoprotein U): enables, IDA PMID:15711563
- FXYD5 (FXYD domain containing ion transport regulator 5): enables, IDA PMID:11756660
- MAEA (macrophage erythroblast attacher, E3 ubiquitin ligase): enables, IDA PMID:16510120; IEA
- MYO6 (myosin VI): enables, TAS PMID:10519557
- VASH2 (vasohibin 2): enables, IDA PMID:29146869; IEA
- KCNMA1 (potassium calcium-activated channel subfamily M alpha 1): enables, IDA PMID:15703204
- ANLN (anillin, actin binding protein): enables, IDA PMID:10931866; TAS PMID:10931866
- KLHL1 (kelch like family member 1): enables, NAS PMID:10888605
- WASF2 (WASP family member 2): enables, TAS PMID:10970852; IEA
- ACTN4 (actinin alpha 4): enables, TAS PMID:8104223
- SCIN (scinderin): enables, TAS PMID:11568009; ISS
- TNNT3 (troponin T3, fast skeletal type): contributes to, IDA PMID:17194691
- GSN (gelsolin): enables, IDA PMID:18266911
- MYO19 (myosin XIX): enables, IDA PMID:23568824
- FMN2 (formin 2): enables, IDA PMID:20082305; IBA
- MAP1A (microtubule associated protein 1A): enables, ISS (occurs in forebrain); IBA; IEA
- CORO2B (coronin 2B): enables, NAS PMID:10224093
- CALD1 (caldesmon 1): enables, TAS PMID:1555769; IEA; IBA
- FLII (FLII actin remodeling protein): enables, IDA PMID:9525888
- TNNT2 (troponin T2, cardiac type): enables, IDA PMID:8205619
- COTL1 (coactosin like F-actin binding protein 1): enables, IDA PMID:11583571; IEA
- FSCN1 (fascin actin-bundling protein 1): enables, IDA PMID:20393565; IDA PMID:8999969; IEA
- TNNI2 (troponin I2, fast skeletal type): contributes to, IDA PMID:17194691
- PRKN (parkin RBR E3 ubiquitin protein ligase): enables, IPI with ACTG1 PMID:21753002

Genes annotated directly: enables, IEA (75):
A0AAG2TVC3, ABLIM2, ABLIM3, ANKRD24, ANKRD35, CD2AP, CDK5R1, CFL1, CFL2, CNN1, CNN3, COBL, COBLL1, CROCC, DAAM1, DAAM2, DIAPH1, DIAPH2, DIAPH3, DSTN, EPB41, EPB41L1, EPB41L2, EPB41L3, ERMN,
ESPN, EVL, FMNL1, FMNL2, FMNL3, GMFB, GMFG, HIP1, HIP1R, HOMER2, HOOK1, IMPACT, INF2, JMY, KPTN, LIMCH1, MYOZ2, NEB, OPHN1, PANX1, PFN4, PLEC, PPP1R9B, PXK, RAI14,
S100A4, SPIRE1, SPIRE2, SVIL, TBC1D21, TLN1, TRPC5, TRPM7, TWF2, UACA, VASP, VIL1, VILL, VPS18, WAS, WASF1, WASF3, WASH2P, WASH3P, WHAMM, WIPF2, WIPF3, XIRP1, XIRP2, YWHAH

Genes annotated directly: enables, ISS; IBA; IEA (6):
- PHACTR4 (phosphatase and actin regulator 4)
- SYNPO (synaptopodin)
- PDLIM1 (PDZ and LIM domain 1)
- PHACTR1 (phosphatase and actin regulator 1)
- EPS8 (EGFR pathway substrate 8, signaling adaptor)
- PLEKHH2 (pleckstrin homology, MyTH4 and FERM domain containing H2)

Genes annotated directly: enables, IEA; IBA (13):
CAP1, PFN3, NF2, MTSS1, SSH3, WASL, PARVB, LMOD1, PARVA, PFN2, MTSS2, CAP2, MSN

Genes annotated directly: enables, ISS; IEA (6):
- FHDC1 (FH2 domain containing 1)
- GIPC1 (GIPC PDZ domain containing family member 1)
- MSRB1 (methionine sulfoxide reductase B1)
- MSRB2 (methionine sulfoxide reductase B2)
- TPRN (taperin)
- TRPV4 (transient receptor potential cation channel subfamily V member 4)

Genes annotated directly: enables, ISS (8):
- SHROOM2 (shroom family member 2)
- RUSC1 (RUN and SH3 domain containing 1)
- ADCY8 (adenylate cyclase 8)
- SYNE2 (spectrin repeat containing nuclear envelope protein 2)
- FSCN2 (fascin actin-bundling protein 2, retinal)
- PAWR (pro-apoptotic WT1 regulator)
- CGN (cingulin)
- PPP1R42 (protein phosphatase 1 regulatory subunit 42)

Genes annotated directly: enables, IBA (20):
PDLIM2, SYNPO2L, PDLIM7, EPS8L3, PRICKLE4, TMOD3, SPATA32, FMN1, TMOD4, PHACTR2, MAP1S, TMOD2, LDB3, PDLIM3, MLPH, PDLIM4, LMOD3, PHACTR3, SYNPO2, VPS16

Genes annotated directly: enables, IEA; ISS (4):
- ABRA (actin binding Rho activating protein)
- AVIL (advillin)
- DBNL (drebrin like)
- SPTBN4 (spectrin beta, non-erythrocytic 4)

Genes annotated directly: enables, IBA; IEA (4):
- MAP1B (microtubule associated protein 1B)
- LRRC10 (leucine rich repeat containing 10)
- MYRIP (myosin VIIA and Rab interacting protein)
- FHL3 (four and a half LIM domains 3)

Shown not to apply (1):
- VCL : enables, IDA PMID:7816144

Complexes and other annotated entities (5):
- Actin-related protein 2/3 complex, ARPC1A-ACTR3-ARPC5 variant: enables, IDA PMID:26655834
- Actin-related protein 2/3 complex, ARPC1A-ACTR3-ARPC5L variant: enables, IDA PMID:26655834
- Actin-related protein 2/3 complex, ARPC1B-ACTR3-ARPC5 variant: enables, IDA PMID:26655834
- Actin-related protein 2/3 complex, ARPC1B-ACTR3-ARPC5L variant: enables, IDA PMID:26655834
- ILK-PINCH-Parvin complex, LIMS1-PARVA variant: enables, IDA PMID:30367047

Further genes annotated to more specific terms (133):
- ABI3 (ABI family member 3)
- ABITRAM (actin binding transcription modulator)
- ABL1 (ABL proto-oncogene 1, non-receptor tyrosine kinase)
- ABL2 (ABL proto-oncogene 2, non-receptor tyrosine kinase)
- ACTN1 (actinin alpha 1)
- ACTN2 (actinin alpha 2)
- ACTN3 (actinin alpha 3)
- ACTR2 (actin related protein 2)
- ACTR3 (actin related protein 3)
- ADD3 (adducin 3)
- AFDN (afadin, adherens junction formation factor)
- AIF1 (allograft inflammatory factor 1)
- AIF1L (allograft inflammatory factor 1 like)
- AJUBA (ajuba LIM protein)
- AMOTL2 (angiomotin like 2)
- ANTXR1 (ANTXR cell adhesion molecule 1)
- ANXA8 (annexin A8)
- ARHGAP27 (Rho GTPase activating protein 27)
- ARPC1B (actin related protein 2/3 complex subunit 1B)
- ARPC2 (actin related protein 2/3 complex subunit 2)
- ARPC3 (actin related protein 2/3 complex subunit 3)
- ARPC4 (actin related protein 2/3 complex subunit 4)
- ARPC5 (actin related protein 2/3 complex subunit 5)
- BIN1 (bridging integrator 1)
- BLOC1S6 (biogenesis of lysosomal organelles complex 1 subunit 6)
- CACNB2 (calcium voltage-gated channel auxiliary subunit beta 2)
- CAMSAP3 (calmodulin regulated spectrin associated protein family member 3)
- CAPG (capping actin protein, gelsolin like)
- CAPZA2 (capping actin protein of muscle Z-line subunit alpha 2)
- CAPZA3 (capping actin protein of muscle Z-line subunit alpha 3)
- CLASP2 (cytoplasmic linker associated protein 2)
- CLMN (calmin)
- CORO1B (coronin 1B)
- CORO1C (coronin 1C)
- CORO2A (coronin 2A)
- CORO6 (coronin 6)
- CTNNA1 (catenin alpha 1)
- CTNNA2 (catenin alpha 2)
- CTNNA3 (catenin alpha 3)
- CTNNAL1 (catenin alpha like 1)
- CYFIP1 (cytoplasmic FMR1 interacting protein 1)
- EEF2 (eukaryotic translation elongation factor 2)
- EFHD2 (EF-hand domain family member D2)
- EGFR (epidermal growth factor receptor)
- EHBP1 (EH domain binding protein 1)
- EHBP1L1 (EH domain binding protein 1 like 1)
- ESPNL (espin like)
- FERMT1 (FERM domain containing kindlin 1)
- FHOD1 (formin homology 2 domain containing 1)
- FHOD3 (formin homology 2 domain containing 3)
- FLNA (filamin A)
- FLNC (filamin C)
- FSCN3 (fascin actin-bundling protein 3)
- GAS2 (growth arrest specific 2)
- GAS2L1 (growth arrest specific 2 like 1)
- GAS2L2 (growth arrest specific 2 like 2)
- GJB6 (gap junction protein beta 6)
- HCLS1 (hematopoietic cell-specific Lyn substrate 1)
- IQGAP1 (IQ motif containing GTPase activating protein 1)
- IQGAP3 (IQ motif containing GTPase activating protein 3)
- ITPRID2 (ITPR interacting domain containing 2)
- KBTBD13 (kelch repeat and BTB domain containing 13)
- LASP1 (LIM and SH3 protein 1)
- LIMA1 (LIM domain and actin binding 1)
- LIMD2 (LIM domain containing 2)
- LUZP1 (leucine zipper protein 1)
- MARCKS (myristoylated alanine rich protein kinase C substrate)
- MARCKSL1 (MARCKS like 1)
- MICALL1 (MICAL like 1)
- MICALL2 (MICAL like 2)
- MISP (mitotic spindle positioning)
- MPRIP (myosin phosphatase Rho interacting protein)
- MYH1 (myosin heavy chain 1)
- MYH11 (myosin heavy chain 11)
- MYH13 (myosin heavy chain 13)
- MYH14 (myosin heavy chain 14)
- MYH15 (myosin heavy chain 15)
- MYH2 (myosin heavy chain 2)
- MYH3 (myosin heavy chain 3)
- MYH4 (myosin heavy chain 4)
- MYH6 (myosin heavy chain 6)
- MYH7 (myosin heavy chain 7)
- MYH7B (myosin heavy chain 7B)
- MYH8 (myosin heavy chain 8)
- MYL2 (myosin light chain 2)
- MYL3 (myosin light chain 3)
- MYL4 (myosin light chain 4)
- MYO10 (myosin X)
- MYO16 (myosin XVI)
- MYO18A (myosin XVIIIA)
- MYO18B (myosin XVIIIB)
- MYO1A (myosin IA)
- MYO1B (myosin IB)
- MYO1D (myosin ID)
- MYO1E (myosin IE)
- MYO7A (myosin VIIA)
- MYO9A (myosin IXA)
- NEBL (nebulette)
- NEXN (nexilin F-actin binding protein)
- NOS3 (nitric oxide synthase 3)
- PHPT1 (phosphohistidine phosphatase 1)
- PICK1 (protein interacting with PRKCA 1)
- PKNOX2 (PBX/knotted 1 homeobox 2)
- PLS1 (plastin 1)
- PLS3 (plastin 3)
- POF1B (POF1B actin binding protein)
- PPP1R9A (protein phosphatase 1 regulatory subunit 9A)
- PRKCE (protein kinase C epsilon)
- RCSD1 (RCSD domain containing 1)
- SAMD14 (sterile alpha motif domain containing 14)
- SHROOM1 (shroom family member 1)
- SHROOM3 (shroom family member 3)
- SHROOM4 (shroom family member 4)
- SHTN1 (shootin 1)
- SLC6A4 (solute carrier family 6 member 4)
- SPTA1 (spectrin alpha, erythrocytic 1)
- SYNE3 (spectrin repeat containing nuclear envelope family member 3)
- TAGLN2 (transgelin 2)
- TAGLN3 (transgelin 3)
- TMEM201 (transmembrane protein 201)
- TMSB10 (thymosin beta 10)
- TMSB15A (thymosin beta 15A)
- TMSB15B (thymosin beta 15B)
- TMSB15C (thymosin beta 15C)
- TMSB4X (thymosin beta 4 X-linked)
- TMSB4Y (thymosin beta 4 Y-linked)
- TNNC1 (troponin C1, slow skeletal and cardiac type)
- TPM3 (tropomyosin 3)
- TPM4 (tropomyosin 4)
- TRIOBP (TRIO and F-actin binding protein)
- TTN (titin)
- TULP1 (TUB like protein 1)
- WDR1 (WD repeat domain 1)
